Phenotype: female germ cell nucleus
Species: Drosophila melanogaster
Database: FlyBase phenotype annotations (phenotypic class, or the anatomical structure affected)

Genes whose perturbation gives this phenotype (2):
- slmb (supernumerary limbs): slmb<unspecified> (germline clone) PMID:15857915
- Drp1 (Dynamin related protein 1): Drp1<KG03815> (somatic clone) PMID:38345270
